Term: renal medulla (part 2 of 2)
Species: Sus scrofa
Database: TISSUES (Jensen lab), experiments channel; confidence from 1 to 5
Description: The inner section of the kidney.
Identifier: BTO:0001167
Parent terms: part of kidney
Aspect: BrendaTissueOBO

Genes annotated directly: confidence 1, Array, continued:
CLK1 LRR1 PIGO SCLY CCT2 CCDC47 VEZT NDUFS1 DCTD ADGRA2 HSD17B12 CHRDL1 TAP1 KBTBD3 I3LAX9_PIG BOC MTMR10 MMUT ASB7 GGT1 LOC100513517 SEPTIN5 NHERF1 HSD11B2 AHCYL1
POLR2G TMEM128 PPIL2 GLYR1 TMEM144 TOMM7 ARSB FBXO8 TNRC6C IPO8 ACTR8 TP53RK CRHR1 COPS5 TAPT1 TRMT10A SSPN RNF144A ZFHX3 FGF9 TATDN2 AGPAT5 FAM76A CPLX1 IRAK1
HMOX2 CLPTM1 WSCD1 HYI MCEE ABCB8 RAPGEF4 CMPK1 CDC25B BHLHE41 KANSL1 SYT12 MXI1 GYG1 NDUFAB1 PSMD3 ITPRIP HYOU1 ZYX NFATC2 COQ2 NPC1 RHOB DESI2 TMED4
TCF4 TMEM87A SLC9A6 TLE4 DCAF11 PPP1R1A RCBTB1 COL2A1 COPS4 PLEKHM1 TEX261 MYRIP USP15 FKBP14 GAMT SLC61A1 CDK8 GLIS2 IPO13 KLHDC2 AASDH AEBP2 PTPN4 RNFT2 SHTN1
LRRC8B FEN1 TNFAIP3 LRATD2 AMIGO1 MUC20 EFTUD2 CMBL TOMM20 DBT IYD TMEM209 KLF6 SNAPC3 ARMCX2 DCAKD UNK RAB22A SHC1 FUS GBA3 ATP1B3 CHD1 THRA CISH
POLR1D MRC2 SGMS1 CXCL10 RNF40 VPS39 SEC14L1 CADPS2 TEP1 SLC16A1 WNT4 ANKRD10 NOVA1 PEX5 PFKL COX5B RGS6 NUP205 MIGA1 ESF1 FCER1G ARL6 CSGALNACT2 FXYD6 METTL4
ADAM22 SLC30A7 PLXNA4 SLC19A2 MGLL ING3 CSTF2T FRZB PDPR AKAP12 SEC24B SDK1 RGL2 NRSN2 METTL3 CYTH4 SNAI2 CWC22 TARBP1 XRN1 CMKLR1 FAM114A2 EGLN3 IFI44 FMNL2
ITGB1BP1 SYNDIG1 GAB2 CC2D2A MARVELD3 KIF2A LZTFL1 ACVR2A SERINC3 PYGL CDCP1 PPM1L STX5 ORC3 LXN ACTC1 DNAJC27 INPPL1 TOR1AIP1 MKNK1 LRRC27 DEK RTTN KALRN F1RW79_PIG
UBFD1 RNF149 RAB3IP TTC13 FANK1 PSMC5 PLXNB1 POLR3K INTS3 TMX3 ZNF217 OLFM1 C1orf210 DRG1 PLEKHF1 NCS1 HPN PDCD1LG2 ENDOD1 BRD7 OPHN1 CAPRIN2 SAP30BP SLC2A12 PCF11
BTD LRIG3 CCL28 RPE SLC33A1 SMNDC1 CERS5 HLCS PRPF39 MAP3K7 NTRK2 DLL4 PDZK1 FAM120B GTF2B PLXNA1 HMG20A ECHS1 HEXD RALA SLC4A7 ACOT13 ADAMTS9 RFC3 CDS1
NTN4 RPS6KA5 ACE2 MMP16 SLC2A8 NBEAL2 NNT PCLAF NCKAP5L LOC100156766 RAB8B TMEM43 ABCC5 GPAA1 HOXD8 MIER1 ETFDH NCKAP1L TUBB4A COG8 PFKP KLF4 TTI1 ATP2B3 MRPL45
RNF2 ZSCAN26 SRRT FAM8A1 DCAF1 PHACTR3 UBE3B SNRK ACTN1 RAB3D BSCL2 NFASC MRPL48 TM4SF18 ERGIC3 INTS12 FOS PCK2 RTN4R ELN CNOT2 MED7 SH3BGRL2 PEMT LOC100525350
SERTAD3 CUX2 SLC7A2 RIN3 HIPK3 TRAP1 GUCY1B1 PCSK5 NHS SSR3 TEX264 JMJD8 FPGS FNDC3A METTL25 ZC3H15 LSM2 KATNAL1 ANAPC16 SLC25A27 TYROBP IPO9 LOC100153205 SCART1 SEMA6D
RALGDS ZNF106 PDCD4 NFKB1 LOC102164547 ADK IDH3A DARS1 LMAN1 TMEM278 DOCK1 NME4 ASPDH PTPN3 LOC100515534 AFDN ZNF862 WNK3 RGS4 TMEM255A AP1B1 MYLIP DDX28 OGFOD1 AP5Z1
DCAF6 SLC35F5 PDK4 TMCC3 LMTK2 CABCOCO1 KDELR1 PDIA6 SERPINE1 SYAP1 FBH1 RBCK1 CCN3 EMP3 RAB36 WDR13 BCAT2 PLPP4 RBM10 RENBP SARS1 ECM1 ZNF384 EBAG9 CLK2
ssc-miR-30a-5p PCOLCE PSME2 RGL1 WDR86 ARRB1 MPP7 SUCLA2 LRRK2 RAB4A PITPNA GEMIN5 RAP2C NUDCD1 RNF103 NOL4L NIN PLEKHM3 MIR214 INTS14 CASR STRN4 MMS22L TSHZ1 KRT8
ILDR1 UCHL3 HCN3 DEFB1 OLFML3 ATP5F1E PDGFD KPNA5 MCM8 PMM1 EBNA1BP2 MAMLD1 FABP5 SLC19A1 WASHC4 IQCE NT5DC1 MRPS5 ABR RAN AP4S1 ZYG11B MAP3K13 PLOD1 PA2G4
HP1BP3 ATIC CIAO1 DNAJB12 CDC5L STON2 C1QL4 HHEX PRIMA1 LOC110258620 SLC35B3 MIR1343 POLR2M IGF2R MIF4GD F1S7L1_PIG TENT5A NDUFB2 DENND4C CARF VPS13D NRARP ROBO1 APOOL NONO
PRMT1 XPO5 MTERF1 PGM2L1 POLDIP3 PTPN9 BLTP3A ARPIN NAA15 TTC39C HDGFL3 F1S4M2_PIG APCDD1L NDUFA9 GALNT1 ATP6V0D2 PTGR2 RNGTT LIMD1 SPECC1L AGL EXOSC10 CHPF2 ATP2C1 MSRB3
KDM5C DDHD2 KRAS PSME1 RASIP1 C8orf37 COX17 USP37 MXD1 CSNK1G1 ARID1A PLBD2 CCT7 C2CD5 CTSS VASH1 ZMYM5 NUP85 DKC1 SMC6 NOTCH4 ACAD11 BRD4 UBE3A CDKN1B
SLC25A17 AGMAT MFSD8 NTAN1 PI4KB ADO COG7 TNS1 DCUN1D3 CYP2A19 RBM26 ZNF507 WHR1 SLC1A1 MTREX SGPP1 FBXO28 CORO2B HSPE1 ZMYM3 KCTD1 PSMA3 TMCO1 KIAA0930 SCARA3
COMMD4 TRHDE NRDC PRRT3 CELF2 SLC2A4 WWOX NXF1 NFKBIA ACTL6A TNNI1 AMZ2 SUPT4H1 INSIG1 THRB SLC38A11 TCTN1 CHPT1 NME1 MROH1 DCUN1D4 CCDC71L PRP4K DHDDS AHCY
TOX3 WWP1 ATP5MF ERMAP RRM2B PLEKHB2 DENND6A RAB11FIP4 HDAC4 BBS4 PLCL1 HSPA12A ECH1 TCEA1 ARRB2 TPM2 SMAP2 TRIM8 DPYD SDE2 ROMO1 SYCE2 SAP30L CD37 CCDC198
RAB19 LHFPL4 CIB1 ITGA5 TTYH3 PRXL2C LDB2 CYB5R1 ART4 RNPS1 PRR13 DNAJC8 ANKRD52 CDC42SE1 LSG1 CD109 FBXO11 RPL39 CADM1 ADAM10 ZNF326 TUBG2 DZANK1 DSP SNX17
TMEM131L BLOC1S2 ZC3H7A RPL14 RIPK2 CCN1 SLCO2B1 BAZ1A SLC35B4 TACSTD2 CBR4 WDR26 S1PR3 NT5C2 CCDC93 BUD13 USP4 MOSPD1 CD48 SCML1 GNB5 UBA5 RTF1 GPD1 ALDH5A1
VDAC2 MAPK6 SUPT5H ZCCHC2 CMTR2 CLMN KLHL14 DOC2A BLNK OSTC FUT8 TESK1 AMIGO2 ICE2 GGNBP2 GSTA4 MICU1 PDLIM5 GNPTG HHAT PACSIN2 NIBAN2 SLC16A7 ZC3H14 PROX1
TM7SF3 GNA14 MRPL53 SLC38A6 RRAGC CYP4V2 DPEP1 TINAGL1 CDC42BPB ACADS EEF1B2 NRBF2 CENPC GPR180 RASGEF1B GUCY1A1 THAP11 EP400 FIS1 LOC100522080 HAND2 SYNE1 CLU FRMD4A CDK5RAP2
EIF2B3 HSPH1 IKZF5 RRP15 SLC13A5 C4A NOP10 SUOX CCNG2 SACK1A MED9 ETS2 MTPAP PCLO CCT6A AGPAT2 TRAPPC8 GP2 PRKAA2 MYO1E RFX3 EIF1 TEX10 CDC42BPA DCTN1
RLIM ZCCHC7 STX16-NPEPL1 EN2 PHF12 MAPDA CRYBG1 BAZ2A CNKSR2 PSMD12 HELZ CNTN4 MIMS2 AKAP17B ADAM12 SVIL SLC43A2 CD68 UBR3 CIAPIN1 FOXO4 EXOC6B RUNX3 CDK9 DPH5
GLIPR1 JAZF1 SND1 RAPGEF1 NUP98 LYZL6 NLRP12 PLEKHA1 ABCA9 PDE3A DGCR8 CHORDC1 RHOT1 LDAH NREP RTN4IP1 KIF16B PSKH1 PRDX3 COPS3 SIGIRR KYNU COQ6 VAC14 SMU1
RBM6 MIEF1 UBE2A VPS72 SLC25A38 TMEM67 CSDC2 TOP2B TERF1 MED17 INPP5F IQSEC1 GJA5 ZDHHC3 FAABTP GSK3A CSTF3 TMEM184B SAP130 SCAMP2 TBC1D13 NR1D2 GBA1 RNF152 MAK16
XRN2 LOC100152940 LAMTOR1 A0A5G2QDW9_PIG ATP6V1C1 C5orf30 ZNF518A AKAP10 SNX19 CDIP1 TMEM131 SNRPA GFRA1 AADAT TAB3 FZD5 NCOA5 TNFRSF12A PPARA CHIC1 PDK1 CCDC43 CD34 ATP6V1B2 F1RIK6_PIG
ASCC3 ZNF565 IRF3 ATR TRAF1 DHX40 SLIRP NSL1 LOC100525318 MYD88 CHDH POLI CTDNEP1 RING1 UNC45B RETREG3 ZNF618 SALL1 COL5A1 SNTB1 TM2D2 B4GALT5 PELO RAB3GAP2 HPS3
CASK NUMA1 NSDHL PHB2 RMDN1 MRPL50 PRKCE ACAT1 ZNF280C N4BP1 CHD6 CSF2RB LSMEM2 BRK1 EBF3 LRRC8A GCC2 ARF6 FBXO6 C11orf54 ASPA TMEM183A NUDT7 CHST2 PHACTR2
DNAJC1 EIF2B1 MTHFD2L PRKD1 HEATR5A GPER1 WASL BPNT2 DDX47 SYNPO2 EPHX2 LANCL2 BMP2K ZNF292 AZIN2 ZSWIM6 NRM TBC1D32 CHMP2A HIBCH TM2D3 NBEAL1 INTS7 SIRT1 TTC7B
SLC13A3 PLEKHH2 ACTR1B MIR105-1 FICD TIMP1 PRSS36 FAM3B STARD7 CES1 CXXC1 AAK1 CPLANE1 E2F4 HDAC7 CCNY DAO YPEL1 DTD1 TMEM184A UFC1 FKBP15 KLHL2 RNF141 PHGDH
PCM1 PLCE1 SLC9A1 P2RY12 ARL8B POT1 FREM2 HPGD ST7L C9orf72 AP3S2 ALG6 MIR342 ATP5MC3 NIF3L1 HYCC1 ZNF362 COMMD6 GUF1 DPP7 KREMEN1 CLIP1 CCDC80 ORMDL2 CLSTN1
CACHD1 LAMC3 TIPRL RAP1GAP SLC30A1 BRD3 FBXL4 ATP9B RECK LEPROT TNPO3 SERPINE2 MIR338 CCDC126 TES PNPLA2 DMXL2 CROT BFAR SULF2 SCPEP1 KCNJ8 GNG10 SRGAP2 SERBP1
DGKQ SELENBP1 SSBP1 GTF3C5 B4GALT3 NCK2 VKORC1 PLXDC1 CD2AP PPP1R16B KANK1 LOC100515348 OSBPL3 STK24 GPR137B ZMIZ2 SZRD1 ESYT1 PDCD5 MED23 AFTPH VAX1 TTC1 MTF1 SPOPL
SLC25A40 BCL9 PI4K2A PALS1 OTULINL EGF DNAJA4 SEMA4D ARG2 CSRP2 ZHX1 SESN3 MAPK8 XPO6 SPART DENND10 VAMP2 ARAF NFKBIZ ORMDL1 RAB40B DCDC2 GRB2 CEBPG BST1
NUP133 GOT1 CELSR1 EHMT2 ADAMTS13 KLHL22 FAM185A UNC5D ENSA SEC22A CALU SPOCK3 ANG PPP4R2 BUB3 PRPF4 CWC25 SIN3A STK36 NUP42 PDCL3 EFCAB14 IFT46 HMGCL SQLE
HDDC3 HIRA LOC100624152 A0A5G2RNA6_PIG RAE1 RC3H1 UBAP2L PRR14L ZFAND2B ANO6 A0A5G2RHI4_PIG TMEM231 COX7A2 CLPX EIF3E ALX1 STX2 TRERF1 DIP2C MPHOSPH9 IKZF2 SETD2 YIPF2 GYS1 ADAM9
B4GAT1 ANOS1-2 PISD VTI1A GCN1 OAS2 SNTB2 RAB31 HHLA2 CLDN16 ANKRD9 PREX1 GIT2 CAMK2G GINM1 LRPAP1 TFRC BBC3 NOM1 ARHGEF2 RRAS RICTOR SSTR5 MON2 EIF5B
CTH FKBP5 SRSF11 PSMD7 LIMS1 TRAK2 HADHA BSDC1 ASB13 TIA1 SLA2 STAT5A MDM2 CD276 TAGLN2 RARS2 ARPC1A EHD4 TMLHE ANXA6 SPAST SYNE2 SPRY1 RPF2 MYBL1
CEP85L DIPK1B CNOT4 HSPG2 FAM81A GPX4 PANK1 PIGT LRRC40 GALR3 IGSF3 SIAE NCOA7 SLMAP HIGD2A ANP32A OPA1 CRAT MORN2 TRAPPC2L TRPS1 AHI1 FRRS1 IRAK4 DESI1
MIR1224 GC PPP1R15A VSTM4 PHF19 VBP1 CSF1 CMIP WNT5A HMGCS1 TTC9C MAPK10 AEBP1 GRSF1 CDK19 GRAMD1B ADAR DNTTIP2 GTF2E2 SP2 DACT2 UBP1 PIK3C2G PHF2 TBX3
CNNM3 H2AC12 EEF2 SPRY2 RAD18 WDR75 CD2 RNF139 ADAMTS10 PWWP3B SH3GLB1 ASB6 SRBD1 SF3B4 AAGAB LRP10 MAP3K21 EMSY CDK10 JTB IL13RA1 PARD6B PIGB GNL2 CUL2
CNTF SLC9A9 PLK2 EMG1 NGLY1 ZZEF1 TNRC6B FMR1 DYNC2H1 XPOT PGM2 CABIN1 FRMD3 DIPK2B GLYCTK CASP3 SP1 XKR6 KIF1B LOC100524855 LAMP1 MSANTD2 FUNDC1 NDUFAF7 KIAA2013
CCDC127 RNF217 MITF SPG11 DHX32 MEGF9 XIAP SCIN LPP LRRC20 COL22A1 SLC15A2 MGMT DNAJB9 IL1R1 ENPP4 MEX3A SF3A3 KYAT3 ZNF436 TCF7L2 SAV1 MIR185 EPCAM TMEM63A
ABCA6 TMEM176B MIR23B C6H1orf141 CCDC82 MAU2 DUSP18 C11orf52 PARP4 CFAP70 GNPTAB IGSF10 RABGAP1L STAT5B VPS13A AGPAT3 ITGB1 EPB41L1 IFI30 HEATR1 SDF2 NUCB1 ADIPOR2 IBTK RNF144B
GTPBP1 SLC2A2 FOXJ3 MTHFD1 ANAPC4 TRADD TMEM33 RAB27B MFAP3 CHD1L MAN1A1 METTL16 MINDY1 UQCC2 UGT1A6 SARM1 CCNT1 INPP4A MICAL2 GAK CCNL2 TPP2 HUS1 HABP2 MCMBP
MTO1 MRPS21 NOVA2 CHCHD2 DDX21 ASXL2 SOD2 VIRMA NT5DC2 RBAK PPP4R3A ELF3 TMEM127 ZKSCAN1 CFAP300 DUSP11 HERC1 SAMD8 STIL XPNPEP3 PDGFC PPTC7 KAT14 KANSL2 USO1
VCAM1 GPRC5C ZNF329 COQ4 AS3MT PTPN11 MADD ADSL JUNB CHMP2B SS18L2 SEC24D RAB35 TERF2 SLC35B2 SYF2 EIF4E3 XPC GRIA3 K7GNK3_PIG ERAL1 IDH3G CUTA KLF7 C6orf62
GGA1 LNX2 TRUB2 TUT7 CTSA MTMR1 SIM1 TTC14 ZNF770 LRRC1 PHF11 DSG2 NELFE AIF1 TRIM23 ZBTB47 SLC22A23 UBLCP1 RAPGEF2 BNC2 CLEC3B PAFAH1B2 RNF5 ACER3 PRKCH
EPC2 DES NUDT21 TSN CCBE1 DCAF8 PFKFB2 FGD6 SACM1L PPM1F ITGA10 GTF2I VTA1 THSD7A USP19 PARD3B EXOSC8 SLC39A7 CAND1 RMP64 HEXA MSMO1 SOD3 NEK7 PDE4B
FNBP1 FBXO40 PAPSS2 DUSP16 UBXN4 RCN2 MPC2 YAP1 PDE6D BACE1 POPDC3 PECAM1 GPC4 MECOM SRPX TMEM203 KIAA1671 FYTTD1 MARVELD2 GOLM2 STK17A ABHD13 GBE1 NFYB PLPBP
EMC3 DPP9 MTSS1 SEMA3B SNX9 PUF60 SLC30A5 GSG1L ALG2 SLC39A11 MFGE8 EPS8 CCNK ARHGEF17 INVS SUN2 PIP4P1 WDR70 DNAI3 CATSPER2 TUSC3 AGO1 SCFD2 SLC25A12 SC5D
HECTD1 ZBTB10 LRPPRC PMPCB KDM7A QRICH1 DACT1 MAP2 SLC39A8 ATAD2B ACE TBCD SPON1 COPS7A HNRNPDL DOCK7 MFAP3L SERPINF1 SCAMP3 DYNC1LI2 DGKH CWF19L2 RBPJ NIFK CLEC2D
ARMC9 PEAK1 LOC100515837 NPC2 SLC30A4 PEBP1 CHURC1 TRANK1 GANC NUP155 CEACAM18 EIF4A3 SIDT2 NARS1 FZD7 MRC1 AMFR CHI3L1 ANKRD12 GLRX5 ALDH3A2 TTLL1 SRP72 ZFP36L2 M6PR
SRSF9 PPP2R5A PLA2G4A MERTK SMARCC1 GAL3ST1 CLCN5 ERO1B AIFM2 SENP5 NEDD9 RTCB TCAF1 MIR210 ZBTB22 EHBP1 ZNRF2 FHL3 UBE2Q1 ASPNAT MAZ LOC100153340 GAPVD1 CASD1 HECTD3
FAM174B RPP40 TXNL1 DCHS1 FAM102A SLC39A1 TRIM47 ssc-miR-92a ZBTB11 NAA35 KLF3 PPIF TMA7 NUP210 NBL1 CRKL ISLR PPP2R1A MAP1LC3B EGFR TAF4 ATPAF2 SCRN2 ZNF134 EDRF1
TASOR SS18 LOC110259162 IGFBP4 TPK1 SPATS2L CORO1C ACSF2 TCEANC ELMO2 MIR23A SMTN AMT ARSA SPCS3 ENG TBC1D9 TTYH2 ASH2L GM2A IRF2 FKBP10 MTMR3 WARS1 AFG2A
BDH2 UBXN7 E2F5 POMT2 ACACA F1SDC8_PIG TMEM214 MOXD1 CNOT7 WBP1 DIO1 ERI3 PAFAH2 NES RABGEF1 NAA16 EIF1AD NKD1 CYRIB AP2B1 UGP2 SSR1 FITM2 PREPL TTC33
GGCX EZR TTC31 VPS54 ATXN7 PIK3AP1 WDFY3 IQGAP1 SLC35A1 LOC100737265 DTNA SLC13A2 PPAT PLXND1 ZNF280B HEPACAM2 HOXA5 SRSF2 IL17F PUS1 HYKK GDAP2 UBE3C KAT7 VMA12
STRBP EIF3K RNF125 FUCA2 SLC6A17 HOGA1 ZMYM4 TFEC FYRD1 OPTN PHB1 HIF1AN ANAPC5 CITED2 EPB41 ICE1 BCAS3 KDM5A INTS9 CFAP97 ZRANB1 TNFRSF18 EDC3 AQP7 ABCF3
ARGLU1 GOSR2 PCSK1N SPATS2 MYO6 PRKAB2 CLDN1 CLASP2 DIO2 SDF4 CDH13 PPIL4 BTRC TRA2A FBXO33 GOLIM4 CSF3R ELF1 HEXIM2 EDC4 CD1D TRAPPC4 MYH15 JAG1 ROR1
ACVR1 VCAN PIGN MAPKAPK5 FLRT3 TMEM120B COL8A1 MID1 TAOK3 COL5A2 FGGY CDK7 VPS28 ZMYM2 FHIP1B BRI3BP COG1 RMI2 SLC25A26 ANO10 N4BP2 ATP6V0A2 PLEKHA8 F8 PARP14
PITPNB TMEM184C DICER1 NAA10 RNASET2 CPEB3 SEC23A SLC2A5 CA2 PCNA MALT1 DNM3 ERO1A PKHD1 GALM HPSE DHRS7 DDX52 GUCA2B HVCN1 HELB TNFRSF11A HEATR5B CENPM LRRC32
KCNJ15 ABCB10 TM6SF1 TMEM245 KIZ RNF41 NCAPG2 DDX1 SLC16A6 TXNRD1 TSEN15 SKP2 MYO5A MRPL39 TLR8 ZMIZ1 TOP2A ARHGAP12 TADA2B VGLL3 SPHK1 REST DYNLL1 RGMA ALDH18A1
AGTR1 CPPED1 PPP1R7 SLC33A2 LOC100522887 DPY19L4 GABARAPL2 SLC9A2 VPS35L MAVS ssc-miR-1249 MRTFB TWF1 PKIA BMP4 ACO1 AGXT2 NAV1 CUL7 WNK1 TMEM39A PLLP PINX1 MAN1C1 KLK1
TLN1 CNRIP1 ACBD5 THOC1 PRMT5 ZBP1 UQCRFS1 RSL1D1 TMEM167B LIN7C SYNE4 ANKRD13C FAM3C LEO1 TXNDC11 STARD3 VKORC1L1 GSTCD STK38 RPS6KB1 RETREG2 PPIE STYX TRPM7 PNOC
DIABLO DHX37 ATP6V0C HCFC1R1 CRISPLD2 MRPL3 ADCYAP1R1 NOP53 NRK TMEM176A CAPZA1 EXOSC9 MMS19 MBD5 CLEC16A TBPL1 TMEM254 SEC22C RET MFN2 AIFM1 TTC3 ADAM19 BAG3 LOC110258131
FAM171A1 BICRAL TMEM115 LOC102162486 CHRNA3 ORC4 NUAK1 GBA2 MFNG PM20D2 NRIP1 NSUN2 SEM1 SPRED2 FZD3 NAA50 NFYC NNAT DNAJB11 SFXN4 GOLGA3 SORBS2 TXLNG GGTA1 EIF1B
MED1 TMEM191C PLAT PIP4K2A FZD6 PTGES2 NAP1L1 HOPX TIPARP SEPTIN2 PLPP5 CDKN2AIP ATP2A3 LRCH3 SLC25A35 MBP PRKG1 LEF1 ATRAID MRPL13 MEMO1 KDM1A RETSAT CHD8 DDX10
PAXBP1 LPAR1 ST6GALNAC4 MYLK RPS6KA3 CAB39 H2AC20 CHD2 NDUFA8 CCDC50 GRB14 ALS2 DST TUBB1 UBE2J1 ANKFY1 HMGB1 SIPA1L1 CTIF SLC5A2 LRIG1 CLEC2B SFT2D1 ZFPM2 CREB3L2
ARPC1B A0A5G2QBT0_PIG HYCC2 EFCAB7 JAM3 FRMD4B PYROXD2 C6orf52 SERPINB1 TGFBRAP1 SLC35G1 PTPRG HINT1 CCRL2 BPHL SQOR NHSL1 PRDM4 NABP1 FA2H ARF5 NDUFS6 CD4 SHANK1 ZNF697
NFKBIL1 VPS53 TMEM268 ZCCHC24 CYBB TSKU NUS1 IL4R VAMP3 SLC2A10 JUP GPD1L ADAMTS5 GLCCI1 SNX1 C18orf25 GPATCH2L FBXO30 NXT2 WWC1 TMED8 RBMS2 GOLM1 RANGAP1 PSMD11
GGH EIF3J DUSP10 ISG12(A) JADE2 COL4A1 AK4 RPL10A PPFIBP1 OCIAD2 UBXN1 PGS1 ESYT2 NDUFS2 MDM4 MCFD2 BLZF1 LIG3 FURIN CAPN15 PCMT1 CXCL16 CXADR TTC39B PSMA4
MIR195 TIMM21 CMTM6 TMEM117 RPL24 CIC TXN2 HMGXB4 SPPL2A NCBP2 PRUNE1 TSPAN14 SMARCD1 GLCE LRCH2 LOC100624329 NSF OGFOD2 HERC4 SMARCB1 LOC100524144 FGF23 EPHA7 RNASE1 SLC25A4
GSTK1 DDHD1 MLLT3 HELLS CCN2 LZIC LMO7 GMDS NAXE EEFSEC THSD4 NAA60 BCAT1 SPRYD7 CD53 MKKS CREB1 ZNF609 ASCC1 NCOA2 U2SURP TWF2 CYGB ARPC5L TTC28
EFNA1 CPSF3 CCL19 PTPRC PRORP LCP1 XPO7 CEP97 FBXW11 SNRNP200 GALNT11 ATG7 DR1 PAPLN UHMK1 COL15A1 MACC1 MTARC1 CWF19L1 MRRF LSM14A KIF7 UTP4 F1SF13_PIG CDKAL1
FAXC CD69 AP4E1 RNASEH2B TULP4 LHPP ENOPH1 UBL7 C14H12orf43 AASS SPTAN1 COQ9 ABI3BP ZBTB16 DUSP5 SMO DDX50 NDEL1 CRYZL1 PTTG1IP XPNPEP1 RBSN ATG3 I3L9Z6_PIG TRDN
NIPBL OSTF1 CDKL2 MTSS2 RUNX1T1 NME6 TMEM248 MICAL3 PABPC1L ADGRL3 SPTLC3 ST7 PLEKHG2 STXBP1 MIR574 LOC100152710 KATNA1 MTFR1L SZT2 PTRH1 CDH6 LRP11 PPIG RANBP6 DSPP
SNAP23 EIF2B5 SGSH TANC1 RANBP17 UXS1 SLC12A6 ERCC6L2 JAK2 TJP2 RAB15 CTRC DOCK9 ANKRD16 IRAG1 ssc-miR-455-3p GTF2A1 DBNDD2 GPBP1L1 CTDSP2 TMEM230 RAP1GAP2 CGRRF1 LOC100152428 IFT52
SLC51B UBR2 PDIA4 SNX30 RLF AAR2 C1QC TOM1L1 RER1 OXCT1 PPIL3 CLCC1 RNF115 BCR FGG WDR11 DDX18 ANGPT1 BCL2L13 SLA-DMB DZIP1 POPDC2 ADAMTS15 QTMAN RSPRY1
HOXA7 ELOA HCCS BEX3 QPCT MSL2 ZBTB33 BCL2L1 MRPS22 DAGLA UNC5B INPP4B LOC100510975 TRAF3 LPAR4 UQCR10 DENND4A LOC100512195 FXR1 ZNF518B LMBR1 RALGPS1 NR1I2 AGO4 LSM3
TSNAX TMEM263 CYC1 NPEPL1 DDX60 UCHL5 RSC1A1 DHX57 PRPF40A EDEM3 EP300 SCO1 ZNF664 PERP SETX TM4SF20 LOC100513346 YWHAG SEMA3C RND3 MTA3 PRSS55 DNMBP CA11 RBBP5
PCDH15 COPZ1 CACNG4 GID8 LOC100522401 PTGES ARFGEF3 PARP16 PXMP4 RBPMS2 BTBD9 PLPP2 RAB27A ZNF445 VIL1 CDAN1 NCBP1 NHSL2 CLPB SMPDL3B KCTD20 CDC45 VLDLR COPS2 CTSZ
ALAS1 KPNA3 ACP2 PLEKHA5 GALT PPP2R5C NME7 LOC102158693 SLC25A1 POLR2H DNASE1L1 NAV3 SPTLC1 KPNB1 IGFBP2 CEP192 LUC7L3 NIT2 LRRK1 USP38 RPLP1 OSGEPL1 L2HGDH ZC3HAV1 KDM4C
VPS13B PEA15 TRIM39 RCAN1 TSPAN9 DNAJC14 TMBIM1 ZFP64 PIGU PEX1 IFIT2 FBXO7 CH25H SEC11A VSIG10 MCU CEP290 REPS2 EFNB2 KCP MAPKBP1 MCCD1 CBX5 UPRT CALCOCO1
CREBBP SLC3A1 P4HA3 HNMT PSMB3 USP32 SLC25A29 SLC10A7 TRAPPC9 ANXA4 UPF3B CPT1B ASAP1 SNF8 CENATAC DAG1 SCLT1 ATP6V1D CFI PARN ARPC4 DONSON MMP2 EIF1AY AFG1L
SLC41A3 SNRNP40 F1SCQ0_PIG COL4A4 GALNT7 DOCK10 LAMB2 FOXO1 CHST11 TAF5L GGT7 LOC110257935 HPS1 CMAS PSEN2 AKT3 TRPM6 USP40 CBFA2T2 SH3RF1 RANBP9 WDTC1 WWC2 GPR155 SCAF11
CIITA RBL2 CLDN19 WWTR1 ZMYND11 PIK3IP1 PSMC1 TAF15 RBM8A RAB11A SEC61A1 PPP2R3A MRPL19 MFSD6 PRCC LOC102158088 LOC641352 MSI2 LOC106504189 TRRAP ACADVL CHCHD3 CDKL5 VNN1 EPB41L2
EZH1 ADGRF1 SMC4 NDUFB6 C1orf74 RSF1 MTHFSD AHCTF1 FHL2 PRPF6 ALG3 LUC7L MIR181A-1 LDLRAD3 ACKR3 SLC38A12 RAB6A SNX14 RPS25 CLN6 CTNS EIF4G1 ARHGEF3 INPP5K NDST2
ANAPC1 PPP6R1 COPB2 ETFB SMARCAL1 DPP8 ADGB PRKAA1 F1RHI4_PIG GATAD1 FAM20B SMS DYNC1LI1 FLRT2 FGF2 BRD10 MTCH1 ZNF24 LOC100154182 CNOT3 MBD2 ASCC2 ABL2 TVP23C ERG
SELENOT ATF2 INHA HNRNPD PCNX4 MRTFA PIGC HOXD9 HIP1R THAP5 ZFYVE21 PITPNM3 K7GSB8_PIG ATP1A4 NSFL1C SLC27A2 CTBP2 POLR2C SETDB2 PCCB CBL OLFML2A CCNDBP1 PIGP ATP5MK
SGCE SLC9A3 CASP8AP2 NRF1 GNA12 SLC47A2 ASIC1 MIR320 SH3BP2 HERC2 MGAT5 POLR2A DCUN1D5 BTG3 MANF ARMC1 ZNF800 AKTIP RASA2 CYB5A GPRC5B KAT6B LMO4-2 ULK1 RNF181
NKX3-1 PIM1 INPP5B LOC100512210 CLIC5 REPIN1 PPP1R3C MAPK14 TAX1BP3 TFG PAK6 RRBP1 FBRSL1 TMEM165 TSPAN7 MEIS2 ACP1 DENND2D LOC100523244 PDXK EIF4EBP1 NR4A2 RAB3GAP1 MBOAT2 AKAP9
SNRPG STXBP6 SH3GLB2 SNRNP48 TMEM116 IARS1 CHMP4A RNF44 DDX54 HACE1 TGFBR3 PAF1 PTPRB WBP11 COMT ATP5PO SLC10A3 FOXN2 CHST15 ITGA9 NDFIP1 ING4 CYP4A24 APOO SRC
DHFR KCTD2 PPHLN1 SUFU CHUK NCOR2 UST C5orf15 BIN1 GMCL1 FAF1 TP53INP2 CHGA TENM1 FAM120C NKAPD1 STAM AMOT MBTPS1 TNS3 ABI1 NDUFB9 A0A287B5Q2_PIG SOX13 AKIRIN1
GATAD2B GMPR2 ADGRL1 HIGD1A BABAM2 RUFY2 IL17RA PTPN12 STS-2 LOC100156775 ABRAXAS2 ALG13 SEC23IP COMMD1 EMX2 BICDL1 ECI2 LOC100738642 RAD21 F1RJS7_PIG BAIAP2L2 INO80 SLC25A24 EIF2AK2 PLEKHG3
MARK1 KDM5B LOC100521562 PDIK1L TET3 DDX3X DLC1 CEP85 BCL6B ADCY6 BECN1 AUTS2 LOC100520342 HES7 DHX35 MIA3 SLC6A6 MUC1 DYNC1I2 MYH1 AFF2 PRR30 CYTH1 CUEDC2 RORA
PDSS2 CZIB SLCO2A1 LGALS3 A0A287AX26_PIG C1QA CD58 LRRIQ4 LDB1 ERLIN2 DDIT3 SMARCA1 SCAI MEGF6 SLC35F2 NOL11 RGPD4 TIMM50 DYRK2 RAI14 LOC100739499 SCMH1 RPP21 STOM HEYL
ANGPT2 ATP8B1 ZNF385D GNL3L BNIP2 SECISBP2L ATG2B ACBD3 MIR503 PRKN ZCCHC17 ENOSF1 GUCD1 CAMK2D TRAPPC13 IREB2 ABCA5 ANKRD28 ARHGEF9 TRMT2A CHN2 RPS2 TRIM9 KAT6A LSM1
ZMYND8 DTWD1 PSMF1 TAOK2 MYO5C ANXA7 AUP1 BAG5 NDUFV3 SORD INTS6 XRCC5 CD3D BTBD1 TOP1 CILK1 C1orf21 SBDS ZNF398 ATP8A1 GPRASP3 DCTN5 STK3 PPP1R9A KCNC2
ATG4C ALG8 AMD1 CDH11 LOC100154042 EDNRA AZI2 EXOC7 CASTOR1 HOXB3 ANKS1A CAVIN2 TYSND1 DEPDC5 PSMD8 NCBP3 DERL3 PATZ1 COG5 TADA3 ZXDC BYSL EXTL3 ERFE FAM135A
PABPC4 SARAF CSPP1 DEF8 IFT122 MTHFR PDPK1 USPL1 ENTPD6 PDZD8 GFUS MAP3K3 PARP1 SERPINB9 PSEN1 AKAP11 SPNS2 RCOR3 ACP5 TMTC1 WDR7 PTCH1 ALDH4A1 GHR HABP4
RFX1 MMP15 C1QTNF6 POLR2B XPO1 NGEF UFD1 ANTXR2 VMA21 AGXT LMF2 CDK20 PHLPP1 BCAP31 TANC2 VSIG4 KLHDC3 SLC71A1 CLDN11 PRRT1 PIKFYVE EIF4E CAVIN3 TMEM65 PRTFDC1
TIAL1 SLC5A9 COL14A1 COG6 CEP68 PANK3 PDP1 PHC3 CCT3 NMD3 ARMH3 ATP9A CLDN3 GALNT2 TLR2 OTUD4 G2E3 CACNA2D1 RSRC2 RBM7 TFB1M FGD3 INTS2 PRMT2 CDK14
CDC14A KLHDC10 EML4 HS6ST2 GTF3C4 SLC8A1 LEMD3 SRSF5 BTC ERBB2 HM13 MED12L GRTP1 GATC UBE2W LOC100157955 UFM1 ENTPD4 DTNBP1 ANKRD40 STC1 TDG FNBP1L SACK1B IAH1
OFD1 FAM149A HOXA2 CRLF3 CD86 SNW1 OBI1 ITGA3 SLC16A4 MRPL47 SORBS1 EMC10 PSPC1 TSLIG3A SKIC8 RDH11 F5 GPANK1 POGZ HBS1L PRDM16 FBXL19 PLSCR4 DNAJC16 FBXO3
LMBRD1 SPOCK2 CTSV HDAC2 CNDP2 NIT1 ZDHHC17 TBC1D19 PTH1R IMMT LPIN3 SLC30A3 CLEC7A LRIG2 CEP164 OXSM GFM1 SOCS3 OAF SNX2 MINK1 NAAA KDM2A F1RXG7_PIG NID2
KDM3A GLO1 MSH4 POLR3A GRIN3A ARHGAP29 TBC1D10A H2AZ1 SBNO1 MAML2 TGFB2 RNF11 USP22 CD59 RNF19A FADS6 HLF TRIM33 ECHDC1 XBP1 ITGB2 FBXL3 CCDC149 ST3GAL2 LZTS2
DERL1 RBMS1 SLC29A3 RHEB TEAD3 TRPC4AP LOC110255360 SOS1 NXN FEZ2 DPAGT1 CCDC66 MDN1 SAP18 CAPN7 HSF2BP LOC100511937 MTM1 MPDZ DCT ZFP14 APMAP CNPPD1 CKM CCL5
ITGA8 ATF3 TTI2 RWDD4 DAAM2 CEP350 PDE1C LYST CTPS2 WDR12 TLR5 GPC3 SPARCL1 GMPPA PLEKHA3 EXOC5 PSMB1 MRPL38 LOC100153366 RBBP6 WASF2 WAPL RHOBTB1 LOC100524431 METAP2
COX6B1 R3HDM1 UIMC1 DLGAP4 MOB1B SMAD3 CREB3 TLCD1 CDK12 NAB2 PYURF ADAMTS6 TNRC18 USP2 SLC5A8 SH3D19 RCHY1 ASB1 ARHGAP28 ABHD6 BCL2L11 MGST3 RFLNA ATOSA SLC16A5
IER3IP1 EXOSC6 ECPAS CD63 MBIP RFC2 STAT2 DAAM1 HOXD3 ATP10D SIKE1 TRIM44 ZNF385B COG4 LOC100622780 SAR1A RASL11B TARDBP F1S0K0_PIG FBXW4 CMTR1 CARMIL1 LRCH1 LTN1 OSTM1
ADCY9 COP1 BRCA1 ADCY5 CIDEB RNF145 SLC2A11 WDR20 PCDH19 SOCS4 TGM2 SESN1 PDE7B PTAR1 IL17B LOC110255326 ENO4 LOC100153468 REPS1 RAB29 RGS16 USP10 LOC100621521 SIM2 PPCS
MIR182 RAB23 MICU3 SLC5A6 ZKSCAN8 POM121C ssc-miR-296-5p KDM4A CHIC2 SMPD4 SH3YL1 IRS1 HIC2 CYP39A1 MIR149 PLIN2 IRAK2 KCTD12 MCM2 PYGO1 MCOLN2 TRAF4 LDLRAP1 STOX2 PIP4P2
MIR383 EHF KHDC4 QPRT ARHGAP17 PUM3 RETREG1 CAMK1D CARHSP1 ABCA1 NOL3 ABHD5 ERP29 TCF25 OSMR APBB2 PCCA ANAPC2 ENTREP1 GRIFIN NCAM1 SCARF2 DHTKD1 PRKAG1 PKP4
MBTPS2 LOC102166678 DCAF12 CUX1 KLHL42 ENPP2 ARNT2 UBR1 PKD2 PSIP1 ITSN2 MRPL18 CRADD TMEM62 LOC100522225 CREM STRA6 PDCD11 ZBTB41 F8A1 FAM120A NEDD1 METTL6 LOC100518170 PES1
HRH4 POP7 FBXO9 CCDC90B RIGI ZFAND5 NDUFAF1 SHISA5 EOGT SMAD9 NR4A1 SUPV3L1 FIBIN WDR59 SH3PXD2B ZNF75D SLC25A11 ABHD3 MESD MIR326 RHPN2 TTLL10 HGF DACH1 SOCS5
KLF9 DNAJA1 RABIF SHISA9 TEAD4 RALY DMXL1 PLA2G2C CEP89 C1QTNF1 BLTP1 PTDSS1 BTBD3 GOLGA1 KIFAP3 SH3PXD2A MYO1B PSMD10 NPAS2 SMIM15 CTTNBP2 ARHGAP6 MIR874 SLC25A43 NAGK
SP4 HDHD2 OXR1 FGD1 TBCK YWHAH RNF150 DENND1B GIGYF1 PNRC1 HLTF DROSHA STIM1 RFK OGT IPO5 DRAM2 AMMECR1 CDK13 PFN1 PLTP ACMSD MANBAL C1GALT1 MADCAM1
MECP2 RBM15 CABLES1 VPS35 SMIM11 UBE4B NOL12 WDR19 TC2N CCNC POLH UTP23 ARHGAP21 RIF1 GYPC UAP1 ERGIC1 SAMD4B PTPRE SLC14A1 IARS2 EIF3A NFXL1 MTUS1 FBXW5
CPNE1 SMAP1 ATE1 MYSM1 CITED1 HERC6 WTAP SFT2D2 PAN3 GPS2 NCSTN POU2F1 FGD4 MFSD11 LHB-2 SLC22A17 LAMA4 MED14 CEP41 ZNF462 STXBP3 USP8 USP45

Genes annotated directly: confidence 2, Array (1072):
CDH16 HLA-DRA NEO1 NUDT4 SRPRA LAPTM4A RAPH1 LOC100517166 TEK AIMP1 LAMC1 EIF2A CSTB CYP7B1 FBLN1 SUMO2 ATRX COL6A2 PCBP2 CEBPD FHOD3 KCNJ1 SLC16A12 CD47 BZW1
MACF1 ECE2 RPL6 PIAS1 EWSR1 PPARGC1A SLC22A1 COL1A2 R3HDM2 IDH2 PTBP3 FKBP1A MORF4L2 LOC100739719 LOC100515554 MAPRE2 RNF146 CLINT1 ROCK2 TRIP12 EIF4G3 ARPC2 CREBRF RAD23B SLC16A10
ARHGAP24 MYH11 GHSR PNISR RBM39 SCD5 PARM1 NBR1 ATAD1 KANK4 SMC3 DCN BRAF REV3L CNOT6L PRRC2C GANAB DDX17 NDUFV2 FBP1 TPM1 MSL3 UBAP2 MMP7 DCAF7
DLG5 PDK3 ADHFE1 ACTR2 SLA-DQB1 EIF4A2 ALDOB SLA-6 IFIT5 PPP3CB TNFRSF1B GLIS3 FMOD NCKAP1 PABPC1 CREG1 FLOT1 CCDC186 MEX3C ERCC3 AKAP13 S100A11 UBD RAB18 MBNL1
NUCKS1 EIF4EBP2 SLC26A7 TSC22D1 ACSS3 BBX PRELP ADNP IGFBP7 MAX HAO2 RALGAPA1 CAPN6 CDC42 SLC7A9 TNKS ADH5 LMBRD2 TFPI2 CUL1 TJP1 PDIA3 UBR4 FRS2 GLUD1
CDC27 ATP6V1A TMX4 ACTR1A PPP1CC TACC1 MED13L PTPN13 LOC100152536 PXK SLCO3A1 RBMX EPHA4 LIMA1 HDAC6 KMT2A PPP1R12A MAOA GJA1 MTCL2 UBE2L3 ITGA1 NR2F2 WIPF2 SETBP1
SYTL2 MAPK1 TMEM68 VMP1 RNF4 BAG6 SDC2 PPM1A SFRP1 EIF4H MLLT10 ARID2 IGBP1 CD302 ATF6B TUBA4A EFHD1 ENTPD1 RPS18 MCL1 CA12 OGA ODF2 SLA-DMA DUSP1
MTARC2 VEGFA HOXA10 PLOD2 FMO1 ATP11B ATP6V0A4 H1-3 ASH1L SLAIN2 SMPDL3A CTNNB1 RFX7 YBX3 CTSC ETS1 RUBCN BAZ1B TMIGD1 ATP2B1 SLC4A4 ACO2 ADGRL2 KRTCAP2 ANKRD17
GLS PIK3R1 LOC100737113 PAH SENP1 LRRC28 CPEB4 CDK4 KITLG TSPAN1 CCNG1 DPP4 RHBDD2 PUM2 GET4 OR13G1 RPL36AL GNA13 HADH LPCAT3 RNF38 AKR7A2 PICALM RAB14 ICA1L
FTL MRPS10 GOSR1 ACTR10 PLS3 HNRNPA1 KIF5B CNNM2 RALBP1 FUBP1 PAQR5 PCBP1 LCLAT1 BIRC6 PEG3 EMP2 CAPN2 SEC31A CLDN10 EXOC2 TAB2 CP HACD3 SLC6A18 ZBTB38
RPL19 MAL EFR3A LAPTM4B FYCO1 SUCLG1 YIPF3 DPM1 COPA SLC25A36 FBN1 TAX1BP1 GOT2 PI4KA COBLL1 CALB1 CYP2C33 RCSD1 HIP1 ABCE1 KDM6A ERBB4 EBF1 VCP STT3A
PGRMC2 CNN3 TRIOBP FOLR2 CCNI HNRNPUL1 SRGN RAB5A G3BP1 PECR LOC100624648 CCNH UBE2K XPNPEP2 SRPK1 HSD17B10 GPAT4 PPP1R2 SLC49A4 KIDINS220 C20orf194 CLOCK CNDP1 DCTN4 GLTP
KMT2E ARRDC4 PRRG1 PRKAR2A DYRK1A KLHL28 RPAP2 PSAP TUT4 RAB1A OLA1 PDE5A SEPTIN7 TAF9B LOC100621389-5 LOC102164863 SMARCA2 FRAS1 TRPC1 LYPLA1 TAOK1 ST13 CDIPT NEDD4L CHMP5
ssc-miR-181d-5p MDH2 HSD17B8 ATP5IF1 ABHD16A TUBB VPS26A WBP1L HNRNPK HSP90B1 FBXL5 RANBP3L PPM1B TP53INP1 SLC22A2 ATP5F1B PAX2 OXSR1 YWHAZ NLK SOS2 PAFAH1B1 MGA A0A286ZUD7_PIG ITGA6
RPS9 ARF1 EPRS1 PGRMC1 ZNF207 MAPK1IP1L EIF5 MYO1D LARP1 GOLGA7 MTMR2 GRN PLS1 PSMB6 MBNL3 HDAC1 OXA1L GLB1L TGFBR2 ZNF652 CRIM1 LAMTOR5 HSPD1 EXOC4 FERMT2
USP7 TSC22D3 PHYHIPL TAGLN LTBP1 DDX6 FLNB AIDA ZAR1 SERP1 SUZ12 PLP2 LOC100624650 FOXO3 PRKCI SLA-DQA ACSL4 MYL12A MAGT1 ZFAND3 SMARCA5 DDR2 CDC73 KLHL24 ADGRL4
CFLAR DCTPP1 AGFG1 PKN2 AP3M1 MED28 MEF2A FN1 DTNB ACSL3 DDR1 LAMA2-2 TIMP2 P3H2 IDE MYOF CLTRN STAG2 VDAC3 FGFR2 RAB7A DAB2 PPT1 RRAGA BAZ2B
MME ADGRE5 TWSG1 CALM1 EIF3L ERGIC2 ATP13A3 NRP1 DAD1 SF3B1 PPT2 USP24 SYNJ2BP GLUL PCMTD1 TCN2 SLC44A1 PDGFRA HACD2 CCNT2 UVRAG FHL1 MIOX SERINC1 CFH
HNRNPC DLG1 KARS1 AFF4 ssc-miR-150 CRYL1 PDE8A MPZL1 EPHX1 ZFP36L1 MAP3K1 ILRUN NACA ITGAV NAT8 CAV1 CALCRL KCMF1 NKTR TMEM213 MMADHC EIF6 H3-3A ARL6IP6 QDPR
VAMP7 ARCN1 ACTG1 TPST1 TAF1 SLA-11 ssc-miR-202-5p A0A287B6B5_PIG IVNS1ABP ENPEP PAK2 BMPR2 KLF5 BRD2 DDOST DYNLL2 STK17B TNRC6A MYADM SRI STAU2 ACADSB CPED1 ERMP1 RASSF8
CNGB1 TM9SF3 RPS4X ACSL1 COX7A1 QKI RC3H2 AUH STAT3 DOCK8 LDHB DNAJC3 ITM2C PEPD PTGER3 ACAA2 DECR1 PCK1 MANEA EHHADH C7 PPIA MBNL2 A0A287BDP1_PIG LIFR
NFE2L1 CAPZB CD164 PLCB4 RPRD2 CLTC SAT1 BCLAF1 AP1G1 CYB5B HIBADH CNIH4 WFDC2 IGF1 SMAD4 CYFIP2 MAPRE1 CRYZ PM20D1 FCGRT BSG ABCG2A NUFIP2 TNC HMGN4
EPAS1 AHCYL2 ASS1 RNF10 PHYH SDC4 VCL CHP1 TMEM37 KIT MIR328 NDUFA12 AOC1 SLA-DRB1 SREBF2 UBA3 PRKAR1A GGN ZBTB20 TXNDC15 AGPS ATAT1 ATF7IP ETV6 FRYL
LY6G5B SLC6A8 PNP MTR EPB41L4B SLC7A7 FYN WDR82 RPS12 ZNF644 THOC2 SEC62 ITPA GNAI1 MPPED2 MIER3 PRRC2A BTBD7 DGCR2 ATF4 PNRC2 NFE2L2 LGALS9 GNG2 ATXN1
WLS BMPR1A FEM1B SLC31A1 MLEC NPTN ATRN PTPN14 SESTD1 PBX2 CCAR1 TRUB1 ELOVL5 ADGRG1 ARL6IP1 CLCN3 SLC30A6 SLK PPARG WSB1 ABCB7 GK PLD3 FH CLDN4
LUM GOLPH3L PCYOX1 CDKL1 DIMT1 COX5A UBN2 LOC100521743 UBB CCDC6 THBS1 LIPA GLG1 NISCH RPS27 MRPS6 LRBA TFCP2L1 ZBTB44 CPEB2 SLC25A3 RPL8 SRRM2 DNAJC10 KLF12
BNIP3 FXYD4 SELENOF SSB SLC38A9 CACUL1 CCDC25 EGLN1 CLIC4 YPEL5 GAB1 RTN3 NDUFB8 F11R ERP44 ACTN4 SEC63 IST1 SDCBP GSC2 EIF3H BGN ARFGEF2 SELENOP ITGA2
TMED2 TSPAN3 STRN HSPA5 NOTCH2 CEBPZ EIF4A1 GNAI3 THRAP3 PLCB1 FBLN5 ESD SGK1 GLT8D1 SPP1 PHIP EIF5A UTRN MRPL17 PSENEN KIFBP NOP58 LTA4H LOC100519675 RPS24
C5orf51 RPS6 SEMA5A TNKS2 ARHGAP5 ALG10 KIRREL1 CUL3 GPBP1 SPCS2 FOXN3 ATP6V1B1 ARL6IP5 PPA1 ABAT UQCRC2 USP25 HIPK1 TMEM9B GSK3B STX17 CCPG1 LRRC58 PDCD6IP SURF4
LIX1L RGS5 CXCL12 SNU13 TOMM22 POPDC1 HNRNPL HUWE1 SLA-2 TPR CLDND1 LENG8 JMJD1C CPD TMEM141 SRSF1 ACY1 UBA1 PPP2R1B TSPYL1 CTDSPL CETN2 LRP6 TPI1 RMND5A
TMED10 CTSB MTDH LUZP1 ATP5MC2 NID1 CPB2 ATXN2 UPP2 CAB39L FRY ARVCF ALDH9A1 ASAH1 ALCAM SLC13A1 ARHGEF12 PABPN1 FOXK2 NDUFS4 IL6ST MYL9 TMTC3 ABCC2 ATF6
YEATS2 ARID5B SORT1 CPNE3 TEAD1 ANXA2 MEAF6 GABARAP CPSF6 ANXA11 DPY30 NF1 DDAH1 PTPRD POLR2F UQCRC1 USP34 COL12A1 USP3 WASHC5 IDS NFS1 SRSF3 MED6 RDX
RALGAPB BHLHE40 PIK3C3 VPS36 VIM SHOC2 USP9X LOC100158121-2 KL MAN1A2 GHITM ECHDC2 RIDA SLC39A9 B4GALT1 NRAS CDS2 IGF1R TIMP3 PPP1CB TPCN1 ARFGAP3 MSN PPP3CA LOC100737768
CLEC18 PEX19 TMEM47 LOC100154071 SLC60A1 SLC30A9 AKR1B1 HTRA1 LGALS8 HNRNPF CYBRD1 MCCC2 STRADB TPD52 BCL7C STT3B PSAT1 RYK TM9SF2 HSD17B4 KMO SRF AKR1A1 SYNCRIP DAZAP2
COL3A1 RPN1 SLC17A1 RB1CC1 SETD7 NIPAL1 MLF2 PRDM2 DYNLRB1 MAP4K3 LAMB1 UFL1 RAB9A PLA1A PFKFB3 TRAM1 PKIG HOOK3 DEGS1 BNIP3L APEX1 TMSB10 HSP90AA1 TLR4 SDHA
ATP11C MATN4 NICN1 NELFCD RPL5 VAPB DNAJA2 HNF1B ADD3 TET2 TRAPPC6B RAB11FIP2 GATM NDRG1 ZDHHC6 PGAP1 FNDC3B SLC40A1 PPP2CB ALG11 TXNIP ALDH6A1 HMBOX1 LOC100510957 AGPAT1
TBL1XR1 ABCC9 RAB2A ATP6AP2 GMFB COL6A3 ABHD2 NCOA6 ANTXR1 ITPR2 LOC102165761 RARRES2 MICU2 NDFIP2 I3LBH4_PIG PDE1A TXN RBM47 ANKIB1 IPO11 FLT1 SEL1L VPS29 SLC3A2 NFIB
ssc-miR-499-5p PBX1 MET SLC38A2 MYO9A PON1 PAK1 RNF13 TMEM45A PSMB4 CSNK2A1 NCOA3 ACOX1 GFPT1 ATP6V0E1 SLC44A4 YWHAQ PTP4A1 NAA25 REEP3 MAB21L3 BICC1 CSDE1 SLC35A5 PPP4R3B
RPSA EMCN RAB10 ZBTB17 EDNRB PRCP RPL4 HNRNPA2B1 HSP90AB1 ATG4A IRAK3 MORF4L1 C1QB FBXL20 TAF2 PAPOLA AMOTL1 STAT1 NOX4 ARL15 PLPP3 CAP1 TMBIM4 PRKD3 AGER
HIF1A SOD1 MDH1 ID2 TMEM106B A2M APLP2 WAC ZEB2 CBX3 FZD4 EMC4 CD9 CCSER2 PDE4D PHF20L1 NCOA1 RACK1 EXOSC7 VPS4B SPRED1 P4HA1 CYLD ATXN3 PIK3C2A
ESRRG MKLN1 SF3B3 DHRS3 SYNGR1 KCNJ16 UBE4A ENPP1 PTMA PRKAR2B CES3 ARHGAP42 GPM6B GNAI2 IFRD1 COPG1 MAL2 ATP5F1A PLPP1 SGPL1 ACTR3 A0A5G2QCF0_PIG CALD1 COX6A1 MAP3K2
PRKCA LOC100514909 LRP2 PODXL COX7A2L AQP2 PSME3 ATRNL1 PTEN CCND2 EFEMP1 EXOC1 RPL34 KLHL9 PIGA FRMD6 ANPEP JCHAIN PGAM1 PRDX1 GPT2 SCARB2 HBB ARHGAP35 ARNT
MED13 CNOT1 EI24 LGALSL CGNL1 IVD SP3 HECTD2 NUDT3 SLC7A8 ZNF148 NSD3 C16orf72 SLC37A4 EPS15 PRPF8 SPTLC2 ATP5PB ZMAT2 FHIP2A GTF2A2 MEF2D

Genes annotated directly: confidence 3, Array (60):
- ABLIM1 (actin binding LIM protein 1)
- ACTA2 (actin alpha 2, smooth muscle)
- ACTB (actin beta)
- APP (amyloid beta precursor protein)
- ATP1A1 (ATPase Na+/K+ transporting subunit alpha 1)
- ATP1B1 (ATPase Na+/K+ transporting subunit beta 1)
- ATP5MC1 (ATP synthase membrane subunit c locus 1)
- ATP6 (ATP synthase F0 subunit 6)
- ATP8 (ATP synthase F0 subunit 8)
- B2M (beta-2-microglobulin)
- CFL1 (cofilin 1)
- COL6A1 (collagen type VI alpha 1 chain)
- COX1 (cytochrome c oxidase subunit I)
- COX2 (cytochrome c oxidase subunit II)
- COX3 (cytochrome c oxidase subunit III)
- CTSH (cathepsin H)
- CYTB (cytochrome b)
- DDX39B (DExD-box helicase 39B)
- EEF1A1 (eukaryotic translation elongation factor 1 alpha 1)
- F1STV2_PIG
- FBXO21 (F-box protein 21)
- FXYD2 (FXYD domain containing ion transport regulator 2)
- GAPDH (glyceraldehyde-3-phosphate dehydrogenase)
- GNAS (GNAS complex locus)
- GPI (glucose-6-phosphate isomerase)
- HSPA8 (heat shock protein family A (Hsp70) member 8)
- IGF2 (insulin like growth factor 2)
- IGFBP5 (insulin like growth factor binding protein 5)
- ITM2B (integral membrane protein 2B)
- JAK1 (Janus kinase 1)
- JOSD1 (Josephin domain containing 1)
- KNG1 (kininogen 1)
- LAMP2 (lysosomal associated membrane protein 2)
- LGMN (legumain)
- MUC13 (mucin 13, cell surface associated)
- ND1 (NADH dehydrogenase subunit 1)
- ND2 (NADH dehydrogenase subunit 2)
- ND3 (NADH dehydrogenase subunit 3)
- ND4 (NADH dehydrogenase subunit 4)
- ND4L (NADH dehydrogenase subunit 4L)
- ND5 (NADH dehydrogenase subunit 5)
- NFAT5 (nuclear factor of activated T cells 5)
- PDHA1 (pyruvate dehydrogenase E1 subunit alpha 1)
- PFN2 (profilin 2)
- PGK1 (phosphoglycerate kinase 1)
- PKM (pyruvate kinase M1/2)
- RPS3 (ribosomal protein S3)
- SDHB (succinate dehydrogenase complex iron sulfur subunit B)
- SLC12A1 (solute carrier family 12 member 1)
- SLC25A5 (solute carrier family 25 member 5)
- SON (SON DNA and RNA binding protein)
- SPARC (secreted protein acidic and cysteine rich)
- ssc-miR-10a-5p
- SSR2 (signal sequence receptor subunit 2)
- TLR3 (toll like receptor 3)
- TMBIM6 (transmembrane BAX inhibitor motif containing 6)
- TMEM59 (transmembrane protein 59)
- TMSB4X (thymosin beta 4 X-linked)
- UMOD (uromodulin)
- YWHAB (tyrosine 3-monooxygenase/tryptophan 5-monooxygenase activation protein beta)
